# GO0060157 urinary bladder development

Organism: Rattus norvegicus
Source: miEAA, miRWalk GO mature

microRNAs (2):
- rno-miR-145-5p
- rno-miR-9a-5p
